# regulation of keratinocyte differentiation

Organism: Homo sapiens
Source: Gene Ontology annotations
Aspect: biological process
Evidence codes: IEA electronic annotation; IMP mutant phenotype; ISS sequence or structural similarity; TAS traceable author statement

Any process that modulates the frequency, rate or extent of keratinocyte differentiation.

Genes annotated directly (9):
- ABCA12 (ATP binding cassette subfamily A member 12): involved in, IMP PMID:19179616; IMP PMID:20869849; ISS; IEA
- AQP3 (aquaporin 3 (Gill blood group)): involved in, TAS PMID:17943189
- ERBIN (erbb2 interacting protein): involved in, IMP PMID:23524970
- ERRFI1 (ERBB receptor feedback inhibitor 1): involved in, ISS; IEA
- ROCK1 (Rho associated coiled-coil containing protein kinase 1): involved in, IMP PMID:19997641; IEA
- ROCK2 (Rho associated coiled-coil containing protein kinase 2): involved in, IMP PMID:19997641; IEA
- SGPP1 (sphingosine-1-phosphate phosphatase 1): involved in, ISS; IEA
- ZFP36 (ZFP36 zinc finger CCCH-type): involved in, IMP PMID:27182009
- ZFP36L1 (ZFP36 like 1 zinc finger CCCH-type): involved in, IMP PMID:27182009

Genes annotated directly: involved in, IEA (4):
- OVOL2 (ovo like zinc finger 2)
- OVOL3 (ovo like zinc finger 3)
- KRT84 (keratin 84)
- KRT36 (keratin 36)

Further genes annotated to more specific terms (30):
MIR125B1, FOXC1, REG3G, DSP, SHOC2, ETV4, KRT15, IL20, REG3A, SRSF6, MACROH2A2, NCOA3, EXTL3, SFN, DSG1, SPRR5, ZBED2, KRT14, PRKCH, MED1, TRIM16, VDR, ALOX15B, NUMA1, HOXA7,
COPS3, CYP27B1, MACROH2A1, PKP1, NME2

Identifier: GO:0045616
Parent terms: is a regulation of epidermal cell differentiation
Regulates: regulates keratinocyte differentiation
Child terms with annotated genes: negative regulation of keratinocyte differentiation (8); positive regulation of keratinocyte differentiation (23)
